retinitis pigmentosa 87
Caenorhabditis elegans, Alliance of Genome Resources disease annotations

A retinitis pigmentosa characterized by slowly progressive visual disturbance and extensive choroid/retinal atrophy that has material basis in heterozygous mutation in the RPE65 gene on chromosome 1p31.3.

Identifier: DOID:0112144
Synonyms: retinitis pigmentosa 87 with choroidal involvement; RP87
Parent terms: is a autosomal dominant disease; is a retinitis pigmentosa
Evidence codes: IEA electronic annotation

Associated genes (2):
- bcmo-1 (Beta,beta-carotene 9',10'-oxygenase): implicated via orthology, IEA based on RPE65 (Hsa)
- bcmo-2 (Beta,beta-carotene 9',10'-oxygenase): implicated via orthology, IEA based on RPE65 (Hsa)
